Disease: autosomal dominant distal hereditary motor neuronopathy 11
Species: Homo sapiens
Database: Rat Genome Database disease ontology annotations
Description: An autosomal dominant distal hereditary motor neuronopathy that is characterized by juvenile or young-adult onset of distal limb muscle weakness and atrophy mainly affecting the lower limbs, resulting in gait instability and walking difficulties and that has material basis in heterozygous mutation in the SPTAN1 gene on chromosome 9q34.
Identifier: DOID:0081400
Synonyms: DHMN11; distal hereditary motor neuronopathy 11; distal hereditary motor neuropathy type 11; HMND11
Parent terms: is a autosomal dominant distal hereditary motor neuronopathy
Evidence codes: IAGP association of genotype and phenotype

Genes annotated directly (1):
- SPTAN1 (spectrin alpha, non-erythrocytic 1): IAGP from ClinVar; IAGP from OMIM; IAGP from ClinVar PMID:25741868
